Organism: Homo sapiens
Source: Harmonizome dataset DISEASES Text-mining Gene-Disease Association Evidence Scores
Set type: disease
Association: gene-disease associations from automated text-mining of biomedical literature
Measurement: association by text-mining

Genes (938):
GBA1, GLA, ARSA, HEXA, CLN3, GALC, HEXB, CHIT1, SMPD1, PNPLA3, NPC1, GLB1, TPP1, PPT1, CYP27A1, CLN6, GOT2, CLN5, GOT1, SREBF1, NPC2, INS, PSAP, UGCG, ASAH1,
CLN8, LEP, FASN, PNPLA2, GGT1, GM2A, ABHD5, ARSH, CTSA, MFSD8, PPARA, PPARG, M6PR, HEXD, ETFA, NAGA, KRT18, GAA, CYP2E1, SCD, NR1H4, RETN, GGT2P, CCL18, ACP3,
MTTP, SKAP2, FGF21, SREBF2, FTL, MLXIPL, ACACA, FTH1, SIRT1, RBP4, CRP, CPT1A, ALPP, PLIN1, APOB, ALPG, ALPL, TNF, CTSD, DGAT2, ADIPOR2, GBA2, FBL, NPC1L1, LDLR,
CYP7A1, DNAJC5, IL6, UCP2, PLIN2, ARSD, FBLL1, SCARB2, CD36, LPIN1, SLC27A5, AHSG, HFE, GALNS, TM6SF2, LIPA, PPP1R3B, MRC1, IRS2, BAAT, ADIPOR1, LYPLAL1, SOD2, CRACR2A, DAXX,
NCAN, ALB, ARSL, LAMP2, NAMPT, XBP1, CAPN8, CD68, PNPLA5, ACOX1, SCARB1, C1QBP, TLR4, CCL2, AKT1, IDS, KIF11, LIPE, CWF19L1, AGA, HMGCR, LAMP1, SMPD2, APOE, ARSB,
DGAT1, PEMT, COG2, HAMP, APOC3, CLEC4F, RARRES2, JUN, LEPR, CASP3, TF, FOXO1, PTK2B, INSR, IRS1, ACADL, GPBAR1, ACE, MGAT4C, HOOK1, NPB, NEU1, NR1I3, A4GALT, IGF1,
ABCG5, GUSB, CAPN5, SUMF1, GLT8D2, ACER1, FABP4, NR1H3, ATP13A2, CD1D, PARVB, ACLY, COL13A1, PPARGC1A, ABCA1, FITM1, DOLPP1, ABCG8, LPL, MAPK8, INSIG1, AQP9, THBS3, ACP2, ATP5MC3,
GPX1, FAM3A, GPX5, CNR1, GAL3ST1, GPX4, NSDHL, ATP5MC1, SLC66A1, CAT, DPP4, LCAT, CTSS, MCM8, GCG, LPA, GCKR, MANBA, DOCK11, LGSN, SLC25A47, ATP5MC2, FDX1, C11orf58, SERPINA12,
KLF6, SERPINE1, APOA1, NAGLU, TFAM, GPAM, SULT1A4, GHRL, FDFT1, G6PC1, ATF4, IKBIP, FAM3B, VPS18, SLC27A2, CLK2, GNMT, GRB2, CD34, PCK1, PPT2, AGPAT3, IGF2R, MCOLN1, HP,
NR1I2, MOGAT1, ACADM, SLC13A4, PNO1, HPR, SGSH, SLC5A7, CCL3, DDIT3, COX4I1, CYP4F2, RBM4, ZDHHC12, CTSB, PLIN4, GLP1R, MOGS, ATF6, ADGRE2, CD79A, FABP3, ACSL1, SNX4, SULT1C4,
CES1, STAT3, IDUA, F2, RAB9A, FANK1, ELOVL3, SLC25A26, PZP, RGN, OCLN, NECAB2, NR0B2, CIDEC, NOS3, PLIN3, HSD17B13, PKLR, BGLAP, HADHA, FABP1, MTOR, STARD4, FA2H, ETFDH,
ACER2, CSN1S1, ATP5PO, STS, PRDM8, SLC10A1, FADS1, LCP1, CP, GRN, ICAM1, ARSG, CTSF, CD163, SHBG, FOS, MAP9, GPT, SAMM50, SIRT4, CHPF2, ABCB11, ILF3, SLC38A8, SHD,
SULT1A1, EIF2AK3, TGFB1, MYD88, GAPT, UBXN1, GRINA, ADH1A, SERPINA4, SOCS3, SLC17A5, SCAMP1, PLIN5, LDLRAP1, CYP4F3, MBP, SIRT7, INSIG2, MOGAT3, PLCXD1, ECHS1, NLRP6, ZDHHC15, FGF19, F5,
FITM2, MAL, SLC27A4, ABHD6, CANX, CMKLR1, CXCL8, FAM3D, ZNF267, HRAS, PRKAG2, IL1B, IFNL3, SORT1, TIMP1, HINT2, CYP4A22, VDR, VCAM1, TTPA, BCAT1, MTHFR, SCAMP3, GCLC, C19orf12,
AGRP, GBE1, CD5L, NGDN, ARFRP1, PLPPR4, MC3R, PCYOX1, COG1, DECR1, SP6, LCN2, BTNL9, MAP2K4, CD4, LYZ, USP25, SPP1, SYNC, APOD, DNAH8, ITCH, CPT2, TFB2M, NRF1,
SDCBP, G6PD, CAV1, GSTA4, ATP6V0D2, CFD, MAPK9, GSTA1, IGFBP3, SIRT3, HMGCS2, MC4R, SLC40A1, DNAJA2, GDI2, MGAT1, PLA2G15, LY96, PLA2G1B, PLA2G6, CHUK, INTS5, BHMT, AIF1, MBTPS1,
GSTA3, GSTA2, SLC22A5, IL18, JAK2, SMPDL3B, MAG, TLR2, LAP3, COQ9, POR, MIR197, MOGAT2, GPANK1, ZDHHC13, NDUFB11, ELOVL6, NLRP3, MTX1, UGT2A3, CALB1, CCDC112, AQP10, PTMS, PLG,
CTSH, TFB1M, SLC2A2, ATP5PD, CHID1, TFEB, PVALB, GANC, MAN1B1, PDCD11, FLOT2, CARD17P, ACSL6, BAX, FGL1, MAPK4, PON1, GAD2, ACACB, C8G, AFP, EPHX2, SIRT6, PTGDS, COL4A1,
OR4F29, NPAS2, DHRS9, TFRC, EIF2S1, THRSP, TMLHE, CASP8, CYP8B1, GLOD4, CYP4A11, UCP1, ABCC1, ACOX3, AADAC, TRIB1, CYP2B6, CS, CERS5, SLC44A1, IKBKB, ZDHHC9, AHR, GPR65, SPIC,
GML, FIGLA, PNLIP, CBS, ENGASE, TFR2, KLK15, YY1, CCL4, ACER3, SNORA29, MS4A4E, ATP1A1, SLC75A1, ATCAY, PANK1, SNCB, DARS2, MPI, GLTP, ENC1, MS4A6A, APTX, ALDH4A1, GPR183,
TWNK, DPAGT1, GCNT4, SCP2, LGALS7B, PMF1, GCNT1, AKR1D1, ARHGAP21, CERS6, NEU2, ATP11A, DYM, MSR1, SULT1A3, CKAP5, CERS1, CYTH1, CERS4, FUT3, LGALS7, DUSP2, B4GALNT1, CYP3A4, GCNT2,
SEMA6A, CNP, OSTC, CERS2, STX6, CYP2R1, PRKCB, VPS35, GGA3, EPHA1, SACS, APOA2, NMB, SERPINB8, ASL, SHE, UBC, PSMA7, VCL, RPS27A, UMOD, GPD1, PRSS30P, RBM14, PGM1,
HOXB4, DHCR24, ASAH2, SPIB, TMPRSS13, FLNB, ATP6V0A1, CSTB, UBB, VPS4A, HAVCR1, STAR, ANK3, B3GALNT1, GP6, SLC1A3, ETFB, PLAAT3, ENTREP3, GP5, SNCA, UGT8, MYBPC3, MYH7, APOA4,
INSL5, ST3GAL5, GPD2, PEPD, SPN, GYG1, AGK, BTG2, P4HTM, EPM2A, TREX1, ARF1, FUCA2, S100A9, GOLPH3, TGOLN2, GJB4, CHIA, LIPG, CLCA4, GRIA4, MAFB, CTDP1, ELN, ISL1,
GZMB, CLCA2, HDX, CEL, ENO3, MFGE8, UBR5, VDAC1, PRKN, ACO2, NAAA, IFT122, CFB, ACADVL, SLC6A7, CLCA1, RAPGEF1, MAN1A1, EPGN, HSD11B1, ALDH3A2, GJB3, NPTX2, SYN1, BIN1,
LMNB1, AMACR, POLG, AGL, PPARGC1B, TAFAZZIN, SLC39A7, CLCN6, ZDHHC8, PICALM, MPEG1, HSD3B1, AP2B1, PXT1, AMT, ZDHHC17, PNPLA6, PLA2G10, CLCN3, LIG3, PISD, MYCL, HCRT, NBR1, CHKA,
CDKN1C, GAP43, LRP2, NR1H2, PLP1, RGMB, CYP21A2, NAGPA, POU3F4, PSMD4, MMP12, CST3, PLA2G2A, ENO2, HSPBP1, CHPF, RHO, CDK5, PTPRC, AZGP1, PCSK9, APRT, MYH6, FAIM2, FUCA1,
CUTA, ACOT13, PAF1, FKTN, INF2, DHRS2, SOAT1, CD74, PCNA, TMEM106B, CAMK2A, GRIA3, S1PR3, SLC4A11, KRT12, MMP2, CCR2, IL6ST, SMN1, FTCD, CDH3, BTK, PITPNM1, TAT, MRI1,
BCL11B, GNS, SLC29A3, TMEM54, AGPS, KCNJ12, SERPING1, SBDS, TACSTD2, SLC26A3, NR3C1, ARHGDIB, NEU3, CHST6, NPS, MT3, CLIC1, TNNT2, COA8, YWHAZ, OSTM1, TNNI3, TYROBP, SMN2, IARS1,
PRCD, RIPK3, KIR2DL3, PANK2, ERG28, CEBPD, GAMT, SLC29A2, TXN, SORD, UQCRC2, MBTPS2, ABHD14A, DHRS3, LRRK2, GFAP, FADS2, KCNA2, NR4A1, SUMF2, NSF, PTPN1, CAMKK2, GAD1, COX8A,
NCR3, HYAL1, NDC1, CER1, FABP7, RNH1, HMOX1, STK11, PC, HSPA5, SCN9A, FIS1, RD3, PRPH2, PPBP, TRADD, ACO1, TREH, HES5, PTEN, COL9A2, TGM4, GSTM1, GAN, ENHO,
KRT3, MFRP, CD33, KLK8, HGS, ZNF274, STYK1, CYP27B1, IKBKG, SAMSN1, PRKX, CMC1, APOA5, RCVRN, SLC22A12, RNF31, TUB, ADAMTS20, SI, POU4F1, CDIPT, NLRX1, SLC1A7, EFHC1, PPIG,
C9orf72, PTTG1, GPC4, UCP3, HSD11B2, CD63, MAP1LC3B, SPAM1, UBIAD1, CRY2, SLC20A2, CHI3L1, SPHK1, WWOX, TAF8, CYP1A2, GCK, RXRA, DMBX1, CROT, GSS, CLCN7, HLA-E, FOSL1, EEA1,
LCT, CHRFAM7A, GRIA2, RSPO1, LMBRD1, DAG1, FKBP10, PTPRF, CREB3L3, FDPS, ACSL5, PLA2G4A, RPGRIP1, H6PD, PTGS1, ITGAV, LRP6, FGF1, POU2F3, EHHADH, CA4, ST8SIA2, FABP2, DPYSL2, RPL29,
PHEX, FBN1, RPS6KA1, VPREB1, ADGRE5, SP1, PDE1B, STAM, CTSL, NNMT, PTPRN2, THBS2, SOAT2, NANS, MYL2, KCNN4, PSME1, MAOA, CDH13, SLC17A1, FST, CNOT2, CRY1, PDE6B, PTGS2,
LPXN, ERN1, SAR1A, NR2E3, IL3, CUL3, SETD7, CASP2, F11, NASP, ZP4, FAT1, RAP2B, MB, MUC5B, MMP11, ATXN7, CYP26A1, ARHGDIA, RAB1B, ST6GALNAC1, ATP10A, MID2, SIK2, TNS1,
HNF4A, LATS1, TES, A1CF, FMN1, HTN3, LGALS1, OR10K2, LPCAT3, TSPO, HSPA4, CUBN, SYP, ARF3, CSPG5, CLOCK, PRKCA, GALT, CCL21, LAMA1, DHX9, SIRT2, SLC2A8, RAB18, PRRT2,
PDGFC, LAX1, EIF4A2, MPIG6B, SUDS3, CCN1, IRF6, MAP4, GPLD1, INCENP, CACNA1B, NRDC, PPARD

Set: lipid storage disease
A lysosomal storage disease that involves the accumulation of harmful amounts of lipids (fats) in some of the body's cells and tissues. (Human Disease Ontology, DOID_9455)
